Organism: Rattus norvegicus
Source: miEAA, GO Annotations indirect mature

microRNAs (6):
rno-miR-181d-3p rno-miR-21-5p rno-miR-292-5p rno-miR-30a-5p rno-miR-30e-5p rno-miR-652-3p

microRNA set: phospholipid binding (GO:0005543)
